positive regulation of acute inflammatory response (GO:0002675)
Mus musculus, miEAA, GO Annotations indirect mature

microRNAs (13):
- mmu-miR-3470b
- mmu-miR-223-3p
- mmu-miR-181b-5p
- mmu-miR-378a-3p
- mmu-miR-142a-3p
- mmu-miR-135b-5p
- mmu-miR-146a-5p
- mmu-miR-135a-5p
- mmu-miR-98-5p
- mmu-let-7i-5p
- mmu-miR-3087-3p
- mmu-miR-410-5p
- mmu-miR-3473b
